Organism: Aspergillus nidulans FGSC A4
Source: Gene Ontology annotations
Aspect: molecular function
Evidence codes: IEA electronic annotation

Genes annotated directly (1):
- ANIA_10563 (alkaline phosphatase): enables, IEA

GO term: fructose-2,6-bisphosphate 6-phosphatase activity
Catalysis of the reaction: beta-D-fructose 2,6-bisphosphate + H2O = beta-D-fructofuranose 2-phosphate + phosphate.
Identifier: GO:0047386
Parent terms: is a sugar-phosphatase activity
